# NB7

Organism: Homo sapiens
Source: Harmonizome dataset COSMIC Cell Line Gene CNV Profiles
Set type: cell line
Association: gene-cell line associations by copy number variation of gene across cell lines
Measurement: copy number variation by microarray

Human neuroblastoma cell line. (BRENDA Tissue and Enzyme Source Ontology, BTO_0003439)

High copy number (3):
- EIPR1 (EARP complex and GARP complex interacting protein 1)
- MYCN (MYCN proto-oncogene, bHLH transcription factor)
- MYCNOS (MYCN opposite strand)

Low copy number (3):
- ZNF320 (zinc finger protein 320)
- OR52N5 (olfactory receptor family 52 subfamily N member 5)
- OR52N1 (olfactory receptor family 52 subfamily N member 1)
